Organism: Homo sapiens
Source: ChEA3 tissue library, breast
Content: genes co-expressed with the factor in samples of this tissue

Co-expressed genes (300):
ACACB, TNS1, ADH1B, STAT5A, AL513122.2, SLC19A3, NOTCH4, GPX3, LRP1, TNS2, ABCA6, ATP1A2, RP11-611O2.6, AOC3, CPM, SEMA3G, ITGA7, NPR1, SORBS1, PER1, ITIH5, GALNT15, PFKFB1, GSN, ADIPOQ,
LIPE, SCN4A, VWF, HSPG2, DEPP1, TNXB, PALM, TRARG1, ADGRA2, GPD1, KLF9, EZH1, TGFBR3, TIE1, IRS2, SLC29A4, SYNPO, PNPLA2, CD300LG, PLXNA4, C1QTNF1, LIMS2, KANK3, RUNX1T1, NATD1,
EBF1, H6PD, DAAM2, LTBP4, TBX15, CBX7, PDK4, PDE2A, ASPNAT, LMOD1, DIPK2B, DCHS1, CCDC69, ALDH2, PTPRB, FZD4, ADAMTS5, HSPB6, HSPA12B, SIK2, MOCS1, ARHGEF15, AC255361.1, PLIN4, ACVR1C,
CNTFR, RASIP1, ARHGEF40, HSPB7, ITSN1, LIFR, CIDEA, CIDEC, CFD, FOXO1, IGF1, RAPGEF3, CDH5, FOXO3, ZBTB47, LPL, FMO2, ADCY4, SUN2, PDZRN3, PTPRS, KCNIP2, FAM13A, MGLL, PLIN1,
PNMA8B, SVEP1, ROBO4, CTIF, LAMA2, ADRA2A, GDPD5, ZNF423, RGMA, SCARF1, ANGPTL2, MCAM, PHLDB1, CRY2, TMEM204, MAOA, PKDCC, PDZD2, SLC27A1, SLIT3, PFKFB3, TEK, ATOH8, KREMEN1, ABCA9,
RERE, CD93, DOC2B, SLC7A10, MTARC1, RBMS3, C14orf180, SHROOM4, AQP7, SASH1, ACVRL1, CD36, CX3CL1, BOK, PEAR1, TCN2, CDH23, CPED1, GIMAP6, WDR81, GPIHBP1, SCN4B, CLDN5, TCF4, DLL4,
ADGRD1, TLN2, FES, RETSAT, ABCD2, MLXIPL, DTX1, NOP53, FLT4, PPP1R12B, AQP1, ALDH1L1, TXNIP, NACAD, EPAS1, SH2D3C, ALPK3, ARHGAP31, ADGRL4, SCARA5, KANK2, BTNL9, SNRK, GALNT16, ELMOD3,
RASGRF2, ECM2, PDE3B, GJA4, SHE, IRAG1, PLPP7, PTH1R, STAT5B, OR7E12P, DPT, MAP3K6, ARID5A, MYH11, RAI2, GPAM, ZDHHC1, DOCK6, PBXIP1, AQP7P1, APOL3, PRELP, CACNA1C, NOS3, GARRE1,
TPPP, ARID5B, S1PR1, EGFLAM, CALCOCO1, CYGB, PALMD, JCAD, FLT1, GYG2, PLPP3, HDAC5, ADAMTSL4, DUSP1, TSHZ2, ADAM33, PECAM1, SPARCL1, SPHK2, ARAP3, ENG, FILIP1, SSC5D, SIDT2, RP11-903H12.5,
TMCO4, ECHDC3, MFAP4, BP-2189O9.2, EDNRB, CHL1, ACADS, EGR1, TNN, GPR4, LTBP3, RPS6KA2, ABCA10, PCDH12, AGPAT2, KDR, GIMAP8, CYB5R3, PARD3B, HLA-E, SNTA1, EHD2, LPP, APOLD1, FOXN3,
SERPINF1, SKI, RAMP2, CTD-2135J3.4, SYNE3, NFIC, PDGFRB, JAM2, CEBPA, FRY, DGAT2, LDB2, CYP4A27P, HIF3A, ZC3H6, CD34, LEP, SYNPO2, PLEKHO2, CRTC3, SPTBN1, ZCCHC24, PER2, GRK3, HLF,
PODN, GPR146, ITPKB, STAB1, EBF2, ALDH1A2, CD248, CLEC14A, COQ8A, RASA4B, SCRN2, EMCN, WDTC1, SERPING1, GGT5, DDR2, PLVAP, AFAP1L1, EXOC3L1, STARD9, HSPB2-C11orf52, CENPC, ALPK1, KIAA0408, AKAP13

Transcription factor: ZBTB16 (zinc finger and BTB domain containing 16)
